spinocerebellar ataxia 4
Homo sapiens, Rat Genome Database disease ontology annotations

An autosomal dominant cerebellar ataxia that is characterized by progressive ataxia, dysarthria and peripheral neuropathy that has material basis in heterozygous trinucleotide repeat expansion (GGCn) in the ZFHX3 gene on chromosome 16q22.

Identifier: DOID:0050957
Synonyms: SCA4; spinocerebellar ataxia, autosomal dominant, with sensory axonal neuropathy; spinocerebellar ataxia type 4
Parent terms: is a autosomal dominant cerebellar ataxia
Evidence codes: IAGP association of genotype and phenotype

Genes annotated directly (1):
- ZFHX3 (zinc finger homeobox 3): IAGP from OMIM
